Compound: noscapine
Species: Homo sapiens
Database: DrugCentral

Targets (4):
- CYP2C19 (cytochrome P450 family 2 subfamily C member 19): pIC50 6.398; enzyme
- CYP2C9 (cytochrome P450 family 2 subfamily C member 9): pIC50 5.087; enzyme
- SLC22A2 (solute carrier family 22 member 2): pIC50 5.59; transporter
- SLC47A1 (solute carrier family 47 member 1): pIC50 4.46; transporter
